Factor: JUN (Jun proto-oncogene, AP-1 transcription factor subunit)
Species: Homo sapiens
Database: ChIP-Atlas target genes
Method: ChIP-seq peaks within 1 kb of the transcription start site, averaged over public experiments; at most 1,000 genes are listed

Genes ranked by mean peak score (1000):
WDR74 TRIB1 S100A2 SIRT4 STK40 POLDIP3 TTI2 GSN MTRNR2L8 TRMO KCNMA1 MAP2K3 SLC25A45 ZBTB4 CIC C12orf57 ZBTB38 ANKRD1 POLR2A H4C15 H4C14 ISG20 LMNA PPP2R5B H4C8
ERCC1 RFFL RBM25 MTRNR2L2 H3-3B VIM SLC3A2 CYCS TNFRSF12A RPS29 RTN4 JUN TAGLN2 KRT80 RBBP5 EMP3 NME1-NME2 NME1 SRSF2 MFSD11 CSRNP1 JUND H4C3 CCNI AXL
HNRNPH1 RRAS ATF3 KMT2E RPS20 MSANTD3 H4C5 ANKRD40 RAB30 ZKSCAN1 PDAP1 BUD31 BEST3 NIBAN2 CCNL1 APTX COQ8B DHX8 TUBA1C MBNL2 KRT8 NDST1 STAT6 EXT1 RPL24
PCGF5 SRSF7 DDIT3 UNK HSPA9 TGFBR2 LY6K TNPO1 SLC35A4 APBB3 POGLUT3 HEXB SPRED2 NKIRAS1 HPD MCL1 RPL6 LARP1 SRXN1 HRH1 ZNF335 EXOSC5 BCKDHA SEC14L1 CREB5
CDC25C LRRC59 FAM53C ZNF76 TRAPPC3 SRI KCTD20 RPL27 CLTC EIF1 KPNA7 NOLC1 PURB FAM107B SACK1G ATG5 NUF2 MAPRE2 C19orf48P RPS7 ZNF576 IRGQ NFKBIA GOSR2 LRRC37A3
ATP5MC2 TEAD1 DENR YJU2B CHMP3 UBXN4 ZNF219 MIDEAS MAPKAPK5 ARIH1 TIPRL H4C2 PSMD9 ACTR1B PARP2 PPP2CB CD55 RPLP0 ETS1 SH3BP4 UCHL5 RO60 FOSL2 COL7A1 GPN1
CCDC121 CAPNS1 NOL11 BIRC2 GBE1 DDX5 BFSP1 PXT1 PSAP SLC45A4 ZNF593 C1orf232 TBC1D22A RPL5 SLC39A13 CACUL1 MT2A SERTAD1 FBXO34 KLF6 CLU FUS PLEKHG4 FAM228B TBL1X
BRD2 SLC25A28 RPAP3 TNFAIP1 IFT20 NF1 ITGB1 EIF2D RHOBTB2 POLG MYL6 IQCH AAGAB ZNF3 KRT18 SF3B6 P4HTM IBA57 FBXO38 ID1 SCFD1 GZF1 MTF2 WDR45 CELF1
RPLP1 PPP1R11 SLFN12 TAX1BP3 EMC6 MAT2A RIN1 NUP85 CALM2 GARS1 NCEH1 COMMD1 PSMD3 HEXIM1 PRNP MED23 F3 TMEM170A SCRIB CCT4 IFRD1 ROCK2 RPS19 CAPN2 IST1
MRPS16 FGL1 PSMF1 PPP6R1 PRDX1 MXD1 PFKFB3 SNAPC5 SLC1A5 EXOSC6 PUM3 EIF5 NAGK CASC3 SPATA12 EFTUD2 DNAAF19 STAT3 HDAC7 AQR POLR3B MRPS23 RHOB VPS35L RPS3
BCL2L13 IKBKG RPL38 POR SSBP1 MAST2 TVP23B POLR2J3 HADHB HADHA ITPKC DCP1A UBB DUSP8 CCDC59 ZNF143 DNAJB2 RPS27 ZC3H4 CALM1 SF3A3 CLCN3 GPR39 NOCT SPHK2
RPL18 SLC35B1 ZBTB37 SPOP DUSP1 RPL23 FRA10AC1 GNAL CAMTA1 TAF15 COMMD2 RWDD1 KEAP1 RPL37 KLF7 TSFM SNRPE DDX42 CCDC47 PTPN21 RCAN1 AHCYL1 MTERF1 SNRPB HSPE1-MOB4
HSPE1 HSPD1 SPAG9 PTPN11 MICALL2 XPC LSM3 CLCF1 COTL1 MTIF2 B3GALNT2 PSMD8 DPY19L4 KMT2A BSDC1 ATR PSMD12 TRIP4 PARK7 TRIM28 LUC7L2 SYNRG ARL8B NBEAL1 VGLL4
SCAND1 DDX18 CDKL3 HES4 CWC25 EFR3A VPS25 SPATA1 GNG5 RPP14 HTD2 FNIP1 ESYT2 USP15 MICALL1 UBE2B ERBB3 NCBP3 VDAC2 ZFAND5 TMEM101 MED17 BLCAP COXFA4 ZSCAN31
THADA TMEM65 RPS3A VASP TOB1 H1-2 SARAF LTN1 PPP5D1P CALM3 SEC13 CSKMT C11orf98 SLC9A8 NUTM2E EEF1D KICS2 AMMECR1L CDC73 ITFG2 NSFL1C TMSB10 BTG1 TIGD5 BDP1
KBTBD7 PPM1A ANKRD17 AP2B1 ZNF687 MED11 PHF19 NUDT18 H4C4 DMAC2 GPAT3 DGAT1 POLR3F DZANK1 POLR3D TMEM222 RC3H1 ADGRG1 YTHDC2 ZNF274 RFESD UBALD1 USP36 TRIP6 CIAO3
ZNFX1 RELA CTNNA1 NXF1 EIF4E P4HB DRG2 AP3S2 DAGLB SUCLG1 USP54 FOS SNX17 METTL1 EIF2B4 EEF1AKMT3 BMS1 DDX19A VPS37B IPO4 GTF2H2C_2 RPL13A RAB5IF ARHGEF1 FRAT1
ANKRD46 PAK1 EIF4G2 CHMP4B WRAP53 POLR3E ZNF574 GTF2H2C GLYCTK UPF2 MRPL44 MAFF DUSP3 SECISBP2 B9D1 TUBA1B INTS1 KLHL12 ZBTB45 NUP107 SH2D5 XRN2 EIF4A1 CCDC88A PKD1L2
RPL3 AZIN1 ZCCHC4 ZYX IQCN RHBDF1 SAMD4B KNTC1 MRPS7 GGA3 CACTIN RPN2 JAK2 PPP1R13L CSTF3 TSN BZW2 POLR1G TMED2 STAM MSANTD4 SGMS2 PIP4K2B C6orf89 ZC3H6
CCDC97 ATG101 SCNM1 LYSMD1 ITPRIP HEXIM2 EEF2 SEPTIN9 ANXA4 TP53 TOR1AIP1 SUPV3L1 MRPL48 MTRFR PSMD1 LUC7L CLUH GSTP1 GOSR1 PABPC1 RARS1 HERPUD1 RPS6 BAIAP2 TUT1
ERLIN1 ENSA PAF1 SNX5 MGME1 RBM17 GTF2H3 EIF2B1 TMEM179B MYL6B POLE4 POLR2M GCLM ZBTB20 TMBIM6 CLPB KATNBL1 STX12 AHCY TSPAN10 NPLOC4 FAF2 ING4 SLC24A1 PSMC4
UQCRQ GDF9 TXNRD1 MRPS15 MAGOHB RBM42 BMERB1 SPPL2A UBC DUSP16 SRSF6 B3GAT3 DNAJB12 RANBP2 DCTN1 KMT5C TGOLN2 PKP3 PRRG2 NOSIP INTS14 KANSL3 TEFM SRSF3 TSSC4
SLC30A6 PRMT9 RFX1 ZNF227 SELENOH C1QBP CHMP7 HSP90AB1 PRC1 DUSP6 DYNLL1 CEBPG PAFAH2 MKRN2 GFM1 AGAP11 DSTYK MAP7D1 JMJD1C GATAD2A ALDOA MAPK1IP1L NBN RXRA EIF3F
STX16 CSTF1 AURKA APPBP2 MROH8 NNMT PCNP EEF1A1 RBM7 C11orf71 NOC3L SGF29 C1orf74 RNF19A SLC35E2A ELP5 CTDNEP1 TRPC4AP ANXA2 GLO1 RPL15 PSMD14 DDX46 NEBL MRPS24
ALG10B TAF9 RAD17 AK6 H4C12 SLC22A4 MTRF1 VTI1B RNPS1 CELSR3 NOTCH2NLC UTP23 SDCBP2 NUAK1 TIMM50 H2AC21 CCDC80 UBE2S NARF RBM28 MTHFD2 SLC30A5 USP22 PPIP5K2 GIN1
ZNF706 RPL12 LRSAM1 ABT1 CHD1L SLC67A1 PFDN4 MATCAP2 MRPL38 CRBN CD63 DSTN ABHD2 MAP1B ACADVL DNAJA1 H3C2 RPL10A RPS13 RPL26 RPL8 OSMR INTS4 H2BC21 MRTFA
H4C11 PLEC NDUFS3 KBTBD4 RBL1 ZC3H10 NSRP1 TUBB4B PSMD11 PRDM11 NABP1 POLR2C FAM133B PCBP2 RAI14 MRPL42 XTBD1 H2AC20 DTNA YWHAH SREBF2 ACYP2 RPS12 PTDSS1 GTF2H2
SYTL2 GBA1 H2BC18 SLC41A2 RAB1A ZNF235 MTERF3 NVL SERPINB8 AP5S1 IPPK UMPS PRPF18 SIPA1L1 ZNG1E DDX1 NOC4L DDX51 SUDS3 FADD CALD1 TES DPP8 NFKBIZ WASF2
NEDD4 BIRC6 S100A16 ZSWIM7 TTC19 MDM4 DHX9 MRPL21 IGHMBP2 CAMKK1 TATDN3 NSL1 SAP30BP RECQL5 PSMD6 NAA16 ATAD2 RIC8B PEX39 EED H2AX MED4 OPA1 GPRC5A PPP4R3B
GFOD1 KDM3A PNO1 NCOA3 LDHA TFRC GTF2H4 AJUBA FASTKD4 ADGRF3 GABPB2 PSORS1C1 STXBP3 U2AF2 ADK SLC33A1 SYVN1 ATP5MJ EIF4A3 AP1G1 RPS16 VMA12 POLDIP2 PRMT2IP PCNA
HAUS5 MRPL27 EME1 FAM149B1 ECD FBXO22 ARG2 PCNX4 TNFAIP3 IPO13 KRR1 IER5 H4C16 STMP1 CENPN MAPK8IP3 CUEDC1 CREBZF DUSP10 MRPL53 CREM MRPS5 UBA2 SLC25A3 SUPT5H
MIA3 LSM14A S100A13 FDXR DLX4 ITGB3BP EFCAB7 PDE4D SSNA1 ANAPC2 SLC38A2 EIF3J ALG10 YWHAG CNTROB RFX3 NAT10 OGA ARL14EP COL12A1 DHRS3 SF3A2 PLEKHJ1 GFI1B KCTD5
THG1L BTG2 EIPR1 RNF7 FDXACB1 CFAP68 TACO1 PRDM10 POLR1H CIPC ZBTB21 HECA DCAF10 PRKAG1 ATAD2B GPR3 MRPL17 SAR1B CSRNP2 CYFIP1 ASCC1 ANAPC16 DPH7 ARL1 RASSF1
GOLGA5 VIRMA ADNP2 ZSCAN22 PPFIA3 C19orf73 TM9SF3 STAU1 AARS2 CCDC174 TIMMDC1 HUS1 DYNLT4 SMARCD2 TMEM242 SOCS3 UCKL1 GSPT1 HINT3 MAN2C1 RPL21 COG2 RAB11A NLE1 RPSA
SLC35F5 PPIB SPIDR PARP4 GABARAPL1 FGF1 ANAPC15 USP30 SKP1 RRP15 SMAD3 HMGB1 CAP2 API5 SLC7A5 AKT1S1 BTBD19 INTS5 SSBP2 WDR11 ZZEF1 CYB5D2 TM9SF4 FARSB ZNF337
U2SURP TPR PTPN1 ODR4 PSTK DPY19L3 RPL11 LAMC1 E2F6 ZNF286A USP42 PLD3 C19orf47 RCOR3 NBPF1 ZNF165 C11orf24 KLC1 NUP214 CPSF1 ATF6 MAP3K7CL ZNF623 COPS4 RPS2
ZER1 ICE2 TRAF6 RAG1 CMSS1 TMEM18 USP32 TBC1D17 OSGIN1 FMC1-LUC7L2 FMC1 DST BNIP1 SAV1 STX18 RPL35 ARPC5L STK17A UTP3 RNASEH1 MTMR4 BACC1 NCOA5 CD2BP2 SEC61B
ALG2 USP3 SNRNP70 CNOT6 NDUFA12 ARL6IP1 MRPL10 LRRC46 SUN1 PALLD VMP1 PTRH2 TYSND1 RAD52 AURKAIP1 AP2S1 TMEM71 MTHFR CLCN6 TSNAX PTCD3 POLR1A TMEM230 DNAJC27 USPL1
NGRN CRABP2 POMZP3 ADAT2 THEM4 PEX12 TSEN15 BORCS7 TRIM65 PSMG2 TCTN3 SNAP47 DNAJC9 AOPEP ACAD9 TUBB6 UBQLN1 NUP42 BACH1 ADCK5 UQCC6 TTC4 RAPGEF3 ICE1 RBM45
NACA ZNF764 SH3D19 CEP76 SMN2 SMN1 DIABLO TRAF7 GGCX NR1D1 NUDT15 BRIX1 NDST2 TM9SF1 HPS5 GTF2H1 GTF2B ERLIN2 USP9X WSB1 PDCD6IP CTNNAL1 THUMPD3 PES1 HMGA1
